Organism: Homo sapiens
Source: miEAA, NPInter mature

microRNAs (1):
hsa-miR-212-5p

microRNA set: NONHSAG039860
